Disease: arthritis
Species: Mus musculus
Database: Rat Genome Database disease ontology annotations
Description: A bone inflammation disease that involves a response to irritation or injury, characterized by joint pain, swelling, stiffness located in joint.
Identifier: DOID:848
Synonyms: arthritides; inflammatory disorder of joint; polyarthritis
Parent terms: is a bone inflammation disease; is a arthropathy
Child terms with annotated genes: Blau syndrome (1); autoimmune interstitial lung, joint, and kidney disease (2); chondrocalcinosis (3); gout (24); rheumatic fever (25); ankylosing spondylitis (37); rheumatoid arthritis (484); septic arthritis (13); osteoarthritis (261); Spondylarthritis (12); Experimental Arthritis (239); Sacroiliitis (1); Autoinflammation with Arthritis and Dyskeratosis (1); psoriatic arthritis (27)
Further genes annotated only to more specific terms: 830
Evidence codes: IDA direct assay; IMP mutant phenotype; ISO sequence orthology

Genes annotated directly (38):
- Cd69 (CD69 antigen): ISO from CTD PMID:12882836
- Col4a1 (collagen, type IV, alpha 1): ISO from ClinVar PMID:25741868
- Copa (coatomer protein complex subunit alpha): ISO from CTD PMID:25894502
- Cd40 (CD40 antigen): ISO PMID:23256180
- Cnr2 (cannabinoid receptor 2): ISO PMID:18075852
- B2m (beta-2 microglobulin): ISO PMID:16575857
- Crp (C-reactive protein, pentraxin-related): ISO PMID:17596285
- Dock8 (dedicator of cytokinesis 8): ISO from ClinVar PMID:25167861
- Zfp36 (zinc finger protein 36): ISO from CTD PMID:15944294
- Ank (progressive ankylosis): IMP PMID:10894769
- H2-Aa (histocompatibility 2, class II antigen A, alpha): ISO PMID:20472930
- Sele (selectin, endothelial cell): IMP PMID:16207337
- Unc93b1 (unc-93 homolog B1, TLR signaling regulator): ISO from ClinVar PMID:38780621
- H2-Q4 (histocompatibility 2, Q region locus 4): ISO PMID:10648455
- Fcgr4 (Fc receptor, IgG, low affinity IV): ISO PMID:19005160 | susceptibility, ISO PMID:19026120
- Dnase1l3 (deoxyribonuclease 1-like 3): ISO from ClinVar PMID:25741868
- Ehmt1 (euchromatic histone methyltransferase 1): ISO from ClinVar PMID:25741868
- Syk (spleen tyrosine kinase): ISO from ClinVar PMID:25741868; ISO from CTD PMID:33782605
- Nipal4 (NIPA-like domain containing 4): ISO from ClinVar PMID:25741868
- Pstpip1 (proline-serine-threonine phosphatase-interacting protein 1): ISO from ClinVar PMID:28492532
- Irf5 (interferon regulatory factor 5): IDA PMID:32743529
- Il23r (interleukin 23 receptor): susceptibility, ISO PMID:19035472
- H2-Ab1 (histocompatibility 2, class II antigen A, beta 1): ISO PMID:20472930
- Parp1 (poly (ADP-ribose) polymerase family, member 1): ISO PMID:16461442
- Ifngr1 (interferon gamma receptor 1): ISO from ClinVar PMID:10192386
- Gc (vitamin D binding protein): susceptibility, ISO PMID:21844150
- Scn5a (sodium channel, voltage-gated, type V, alpha): ISO from ClinVar PMID:17905336
- Fas (Fas cell surface death receptor): ISO from ClinVar PMID:18948840
- Hp (haptoglobin): ISO from CTD PMID:16597321
- Col2a1 (collagen, type II, alpha 1): ISO from CTD PMID:17299831
- Cul9 (cullin 9): ISO from ClinVar PMID:25741868
- Nod2 (nucleotide-binding oligomerization domain containing 2): ISO from ClinVar PMID:11385576
- Tgfbr2 (transforming growth factor, beta receptor II): ISO from ClinVar PMID:25741868
- Tlr4 (toll-like receptor 4): susceptibility, ISO PMID:19395541
- Htra1 (HtrA serine peptidase 1): ISO from ClinVar PMID:25741868
- H2-M5 (histocompatibility 2, M region locus 5): ISO PMID:10648455
- Alpl (alkaline phosphatase, liver/bone/kidney): ISO from ClinVar PMID:11745997
- Gata2 (GATA binding protein 2): ISO from ClinVar PMID:25741868

Genes annotated directly: ISO from ClinVar (4):
Col4a2, Reln, Slc34a3, Umod
